Organism: Homo sapiens
Source: Enrichr library lncHUB lncRNA Co-Expression
Set type: genes whose expression correlates most with the named gene across public RNA-seq samples
Resource: https://amp.pharm.mssm.edu/lnchub/

Genes (100):
ADAM30, ALG10B, ANKRD61, ARL13A, BECN2, BEX5, BOLL, C20orf173, CBLL2, CCT8L2, CD200R1L, CIMAP1A, DAOA, DEFB116, DGKH, DLX5, DSPP, EXD1, FAM186A, FAM47A, FAM47B, FSIP2, GDF5, GDF5-AS1, GSTT4,
IFNA4, INTS6, IQCF2, KRTAP27-1, LITAFD, LRTM3, MGAT4D, MMP26, MRGPRG, NFILZ, OR10AG1, OR10C1, OR10G3, OR10J5, OR10W1, OR12D3, OR13C8, OR14J1, OR1A1, OR1A2, OR1N2, OR1S1, OR1S2, OR2AJ1, OR2B3,
OR2F2, OR2M7, OR4C13, OR4C5, OR4D9, OR4X1, OR51V1, OR5W2, OR6C65, OR6C75, OR6K6, OR6Q1, OR8B12, OR8D2, OR8K1, OR8U3, OR9Q1, PRAMEF18, PURB, SLC36A3, SPRY3, SSMEM1, TAS2R13, TAS2R16, TAS2R39,
TAS2R50, TERB1, TMPRSS12, TXNDC8, USP17L10, USP17L11, USP17L12, USP17L13, USP17L17, USP17L18, USP17L19, USP17L20, USP17L21, USP17L22, USP17L23, USP17L24, USP17L25, USP17L26, USP17L27, USP17L28, USP17L29, USP17L30, USP17L5, ZDHHC20, ZIM3

Gene list: LINC01813
